Organism: Mus musculus
Source: MSigDB 2026.2.Mm, GO biological process

Members (9):
Amd1 Amd2 Odc1 Paox Sat1 Sat2 Smox Sms Srm

Gene list: GOBP_SPERMINE_METABOLIC_PROCESS
spermine metabolic process
Exact source: GO:0008215
